voltage-gated sodium channel activity involved in cardiac muscle cell action potential
Bos taurus, Gene Ontology annotations

Enables the transmembrane transfer of a sodium ion by a voltage-gated channel through the plasma membrane of a cardiac muscle cell contributing to the depolarization phase of an action potential. A voltage-gated channel is a channel whose open state is dependent on the voltage across the membrane in which it is embedded.

Identifier: GO:0086006
Parent terms: is a voltage-gated sodium channel activity
Child terms with annotated genes: voltage-gated sodium channel activity involved in AV node cell action potential (1); voltage-gated sodium channel activity involved in bundle of His cell action potential (1); voltage-gated sodium channel activity involved in Purkinje myocyte action potential (1); voltage-gated sodium channel activity involved in SA node cell action potential (1)
Aspect: molecular function
Evidence codes: IBA biological aspect of ancestor; IEA electronic annotation

Genes annotated directly (1):
- SCN10A (sodium voltage-gated channel alpha subunit 10): enables, IBA

Genes annotated directly: enables, IEA (4):
SCN2B SCN5A SCN4B SCN3B
